# connective tissue development

Organism: Danio rerio
Source: Gene Ontology annotations
Aspect: biological process
Evidence codes: IMP mutant phenotype

The progression of a connective tissue over time, from its formation to the mature structure.

Genes annotated directly (1):
- sh3pxd2b (SH3 and PX domains 2B): acts upstream of or within, IMP PMID:33234702

Further genes annotated to more specific terms (118):
acsl4b, acvr1l, acvr2aa, adgrg6, alcama, aldh7a1, alx3, amer1, and1, arid5b, b3gat3, b4galt7, barx1, cachd1, cdh2, chd7, chrna1, cnbpa, col11a1a, col11a2, comp, creb3l2, crispld2, cyp26b1, dcaf7,
dchs2, ddrgk1, dlx1a, dlx2a, dlx2b, dlx3b, dlx5a, dnmt1, ebf1a, ebf3a, ednrab, efemp1, egf, elf3, ext2, faf1, fgf3, fgf8a, fgfr1a, fgfr1b, fgfr2, fn1a, foxc1a, foxc1b, foxd3,
foxe1, furinb, gfpt1, gldc, gnptab, hcfc1b, hnrnpul1l, htt, inka1a, jag1b, kat6a, kif5ba, kif5bb, kmt2d, l1camb, lrp5, ltv1, marcksl1a, marcksl1b, matn1, mbtps1, mef2ca, mustn1a, mustn1b, mynn,
nomo, notch2, nr5a2, nsd2, ostn, pappa2, pappaa, pdgfrb, plcb3, polr1d, ppm1aa, rap1b, rspo3, runx2b, runx3, scd, scfd1, scxa, scxb, sec23a, sec23b, sec24d, sema3d, skia, slc10a7,
smarcal1, smc5, smo, snorc, sox9a, sulf2a, sulf2b, tasp1, tbx1, tfap2a, tfap2b, thbs4b, trrap, tsku, uxs1, wls, wnt5b, yap1

Identifier: GO:0061448
Parent terms: is a tissue development; is a animal gross anatomical part developmental process
Child terms with annotated genes: growth plate cartilage development (5); tendon development (8); cartilage development (107); adipose tissue development (3); glomerular mesangium development (1)
